X-linked severe congenital neutropenia
Danio rerio, Alliance of Genome Resources disease annotations

A severe congenital neutropenia that has material basis in hemizygous activating mutation in WAS on chromosome Xp11.23.

Identifier: DOID:0112128
Synonyms: SCNX; XLN
Parent terms: is a severe congenital neutropenia; is a X-linked recessive disease
Evidence codes: IEA electronic annotation

Associated genes (2):
- wasa (WASP actin nucleation promoting factor a): implicated via orthology, IEA based on WAS (Hsa)
- wasb (WASP actin nucleation promoting factor b): implicated via orthology, IEA based on WAS (Hsa)
